Organism: Drosophila melanogaster
Source: FlyEnrichr library GO Biological Process GeneRIF Predicted zscore
Set type: genes predicted for the term from their co-expression with genes already linked to it

Genes (26):
ADD1 DCP2 DIP2 disp E(bx) east enok Fak fs(1)h Girdin hang hop kug kuz Nipped-A nito Nup153 pds5 PDZ-GEF PlexA Polr2A psq RasGAP1 rno Src42A
Tlk

Gene list: tyrosine biosynthetic process (GO:0006571)
